# Leigh disease

Organism: Xenopus laevis
Source: Alliance of Genome Resources disease annotations
Evidence codes: IEA electronic annotation

A cytochrome-c oxidase deficiency disease characterized by progressive loss of mental and movement abilities. Symptoms usually begin between ages of three months and two years and include loss of appetite, vomiting, irritability and seizure activity.

Associated genes (11):
- cox15.L (cytochrome c oxidase assembly homolog COX15 L homeolog): implicated via orthology, IEA based on COX15 (Hsa)
- cox15.S (cytochrome c oxidase assembly homolog COX15 S homeolog): implicated via orthology, IEA based on COX15 (Hsa)
- lipt1.L (lipoyltransferase 1 L homeolog): implicated via orthology, IEA based on LIPT1 (Hsa)
- lrpprc.L (leucine rich pentatricopeptide repeat containing L homeolog): implicated via orthology, IEA based on LRPPRC (Hsa)
- ndufs2.L (NADH:ubiquinone oxidoreductase core subunit S2 L homeolog): implicated via orthology, IEA based on NDUFS2 (Hsa)
- ndufs2.S (NADH:ubiquinone oxidoreductase core subunit S2 S homeolog): implicated via orthology, IEA based on NDUFS2 (Hsa)
- ndufs4.L (NADH:ubiquinone oxidoreductase subunit S4 L homeolog): implicated via orthology, IEA based on NDUFS4 (Hsa)
- ndufs4.S (NADH:ubiquinone oxidoreductase subunit S4 S homeolog): implicated via orthology, IEA based on NDUFS4 (Hsa)
- sdha.L (succinate dehydrogenase complex subunit A, flavoprotein (Fp) L homeolog): implicated via orthology, IEA based on SDHA (Hsa)
- sdha.S (succinate dehydrogenase complex subunit A, flavoprotein (Fp) S homeolog): implicated via orthology, IEA based on SDHA (Hsa)
- surf1.L (SURF1, cytochrome c oxidase assembly factor L homeolog): implicated via orthology, IEA based on SURF1 (Hsa)

Further genes annotated to more specific terms (2):
echs1.L, serac1.L

Identifier: DOID:3652
Synonyms: infantile Leigh disease; infantile necrotizing encephalomyelopathy; infantile subacute necrotizing encephalopathy; juvenile Leigh disease; juvenile subacute necrotizing encephalomyelopathy; juvenile subacute necrotizing encephalopathy
Parent terms: is a cytochrome-c oxidase deficiency disease; is a Pyruvate Metabolism, Inborn Errors; is a Metabolic Brain Diseases, Inborn
Child terms with annotated genes: mitochondrial short-chain enoyl-CoA hydratase 1 deficiency (1); 3-methylglutaconic aciduria with deafness, encephalopathy, and Leigh-like syndrome (1); French Canadian Leigh disease (1)
